RPMI-6666
Homo sapiens, Harmonizome dataset GDSC Cell Line Gene Expression Profiles

disease: Hodgkins disease (Cell Line Ontology, CLO_0008870)

Set type: cell line
Association: gene-cell line associations by differential expression of gene across cell lines
Measurement: gene expression by microarray

High expression (291):
IGLJ3 IL16 UGT2B17 IGL TNFRSF13B FCER2 ADM2 FGD2 RGS1 TICAM1 CCL4 AKAP13 CD27 LTA IGHG1 B2M ACTB FNBP1 CNR2 GMPPB IGLC1 IL12B IRF7 SELL HCN4
RXFP3 OAZ1 HLA-E CCR6 TBXT PIP4K2A SEMA4A OR7C2 TNIP1 PML ISG20 PRKCG FEZF2 SLAMF7 PTK2B PILRA IPCEF1 DTNB ARHGAP10 UGT2B15 H4C13 PPP1R16B DUSP2 NCR3 SLC10A2
MS4A1 SUB1 ABCA6 STK10 IRF4 NFKBIE DNASE1L3 KCNJ9 NAGK MAP4K2 MKNK2 ZBTB32 CD82 CD48 FBXW7 CD84 CCL22 SLAMF1 TNFSF14 TAPBPL RPL37 CCR7 ANXA6 DOK3 POLH
MAN2B1 PTPN6 RPL32 SSR1 BPNT1 BLNK RNASET2 LAX1 RHOG EMX1 CYTH1 ARHGAP17 TFEB CD300A CCR10 IRF2 TMEM140 TSC22D4 GMPPA KCNJ5 MAFK TNN CNTN2 MAG CETN1
LY86 TREX1 CD53 IL21R F13A1 CD79A P2RY10 FICD BTN3A3 LAPTM5 TAP1 PSMB10 DENND2D GUCY1B1 ADGRE3 RPS18 ENTPD1 LOC440792 HLA-F RPS24 PIM2 POU2AF1 CD52 TNF VENTXP1
PSME2 CD226 LIME1 IGFLR1 GABRA4 EBI3 SIDT1 HLA-A HLA-DQA1 CR2 IFI30 RPL12 AICDA PWWP2A RNF122 ICAM3 LAG3 DHTKD1 CYTIP PGK2 ST6GAL1 CSK RPL3 PTPRCAP TNFRSF4
TRAF3IP3 PRKD2 CPA1 GMIP GVINP1 SP140 CD19 TXNDC5 SNX11 PTAFR ARID5A RPL29 LORICRIN GNLY KCNJ12 ITGB7 RREB1 CMTR1 MED26 DUS2 MSL3 ZBP1 HLA-DPA1 HERPUD1 TRIM21
GPSM3 RASGRP3 MX1 DENND1C DAZAP2 H2BC14 CD80 KLK2 VASP CCL19 ZDHHC14 BATF CLEC2D LRRK1 KSR1 TNFRSF17 BTN3A1 CTSH SCAMP2 PFN1 RPL28 RNASE6 LYN FCMR ZNF701
RPS2 IFNA2 GRK6 HLA-DQB1 RAP1A FGR HNF1B NOD2 UNC119 SIPA1L3 RPS17 PNOC FUT7 TPT1 CTSS CACNB4 RUNX3 BCAS4 S1PR4 CDC42SE2 HLA-C C5AR1 APOBEC3C RPL14 EVI2B
HLA-B LY9 TNFRSF1B IL17RB SDK1 PLAC4 GTPBP1 TUT1 TYK2 INPP5B DAPP1 SOX5 CYP7B1 ZNF318 RPS23 SSR4 TLR7 SEC61B CDV3 SYNGR2 H4C4 EPS15 LY75 RGS13 HBD
PPAN PLCH2 GAPDH ST6GALNAC4 NPY6RP IFI44L PARVB OR1A2 TNFRSF14 PSD4 RPS11 TNFRSF8 GPR183 TMEM131L CD86 AGPAT3 UBE2J1 STAT1 DHODH MON1B TMA7 PLA1A KCNN3 ACTG1 SMARCA2
SKAP1 VASH2 RPS3 HUWE1 HAAO RFTN1 RABGGTA DOK1 MX2 SMG7-AS1 TRAF3 RCBTB2 PHF11 ZNF276 CD37 HSP90B1

Low expression (129):
MAP4K3 KLRF1 TRIM23 KLHL12 DOP1B RFK NEBL ZSCAN31 SOCS5 IL17RC SOX13 CDKL3 HYAL2 NXN CLCN2 PRKCI PPP4R3B CDK3 KBTBD11 LZTS3 SEC14L2 VPS54 ITGB1 HSPG2 ADM
KAT2A ABCG2 ACVR1B CPD TNS3 MED13L MCOLN1 VEZF1 PITX2 RALGAPB ALB BAG3 FOXP1 LMTK1 RTN3 ZSCAN26 SERINC5 PRR4 ATP9A CPT1A TSPAN6 NME7 ENAH MANSC1 RHEB
YIPF6 TSC22D1 CKLF FOXO3 CXADR HOXB9 SPRED2 CTSL CTBP2 SCYL2 EPB41L1 SORT1 AGO4 IL5RA ABCD3 SLC31A2 ANKMY2 YAP1 ALKBH4 PPP1R9A DOK4 KLF3 BAZ2B TMEM177 NBPF10
APPL2 RRAGB H2AC15 ATP2B4 DYNC1LI2 BZW2 SREBF1 DNM3 MYBL1 ITSN1 CASKIN2 IL1B SPATA7 SPHK1 NRIP1 KBTBD2 ARSB KCNMB4 ZMYM1 DOCK1 DPT DNAL4 MTCL1 ANKRD26 ASB13
MTERF1 PPT2 RBFOX2 GNAQ COL7A1 TCF7L2 GLCE SYNM AGAP1 STMN3 BPNT2 CECR7 AFAP1 MYO10 PCDH17 PRPSAP1 HACD3 STK39 STXBP1 TIGD6 COLEC10 NGRN SDC3 ACTL6A KHDRBS3
PAIP1 PLCH1 SNX15 DMXL2
